Perry syndrome
Drosophila melanogaster, Alliance of Genome Resources disease annotations

A syndrome characterized by parkinsonism, hypoventilation, depression, and weight loss and that has material basis in heterozygous mutation in the DCTN1 gene on chromosome 2p13.

Identifier: DOID:0060486
Synonyms: parkinsonism with alveolar hypoventilation and mental depression
Parent terms: is a autosomal dominant disease; is a Parkinsonism; is a syndrome; is a Hypoventilation
Evidence codes: IEA electronic annotation

Associated genes (4):
- cocoon (cocoon): marker via orthology, IEA based on TARDBP (Hsa)
- DCTN1-p150 (Dynactin 1, p150 subunit): marker via orthology, IEA based on DCTN1 (Hsa) | implicated, CEA (P{UAS-DCTN1-p150.G50R.HA}unspecified) PMID:28625517 | implicated via orthology, IEA based on DCTN1 (Hsa), Dctn1 (Mmu)
- Dred (Dctn1-related): implicated via orthology, IEA based on DCTN1 (Hsa), Dctn1 (Mmu) | marker via orthology, IEA based on DCTN1 (Hsa)
- TBPH (TAR DNA-binding protein-43 homolog): marker via orthology, IEA based on TARDBP (Hsa)
